Regulator: FOS (Fos proto-oncogene, AP-1 transcription factor subunit)
Organism: Homo sapiens
Source: RegNetwork

Targets (1957):
AAMP, AARD, AARS1, ABCA11P, ABCB8, ABCC2, ABCF3, ABCG1, ABCG2, ABCG5, ABHD17B, ABHD2, ABHD4, ABLIM3, ABR, ACADVL, ACAP1, ACAP2, ACOT8, ACSM3, ACTA1, ACTBL2, ACTL6A, ADAM9, ADAMTS14,
ADAMTS16, ADARB2, ADGRF1, ADGRF2P, ADGRF4, ADGRL2, ADH1B, ADH6, ADIPOR1, ADM, ADORA1, ADRA1A, ADRA1B, AFF1, AFF1-AS1, AGAP11, AGFG2, AGPAT1, AGPAT3, AGPAT4, AHCY, AHCYL1, AHCYL2, AHI1, AHNAK,
AHNAK2, AIFM3, AK2, AKAP8L, ALCAM, ALDH3A1, ALDOC, ALKBH7, ALOX12-AS1, ALOXE3, AMDHD2, AMN, AMN1, AMPD3, ANAPC15, ANAPC5, ANG, ANGPTL4, ANK1, ANK3, ANKHD1, ANKHD1-EIF4EBP3, ANKRD1, ANKRD16, ANKRD28,
ANKRD30BL, ANKRD39, ANO1, ANO3, ANOS1, ANP32A, ANP32E, ANXA1, ANXA10, ANXA2, ANXA3, ANXA9, AP2A1, AP3M2, AP5Z1, APBB2, APEX1, APOBR, APOC1, APOC2, APOE, APOH, AQP1, AQP3, AQP4-AS1,
ARAF, ARHGAP19, ARHGAP19-SLIT1, ARHGAP22, ARHGAP24, ARHGEF10L, ARHGEF18, ARID1B, ARID4A, ARL16, ARL6IP5, ARMH1, ARMH3, ARRDC4, ARSG, ART4, ARTN, ARVCF, ASAP2, ASB2, ASB5, ASB9, ASCC2, ASPRV1, ASPSCR1,
ASXL1, ATF1, ATF2, ATF3, ATF7, ATG16L1, ATOSA, ATP13A4, ATP1B1, ATP2A2, ATP2B1-AS1, ATP5F1B, ATP5IF1, ATP5MC1, ATP6V0B, ATP6V0D1, ATP6V1G1, ATP8B1, ATP8B3, ATPSCKMT, ATXN1, ATXN7L1, AXL, B3GALNT2, BABAM1,
BACH1, BATF, BATF3, BAZ1B, BAZ2A, BCAR1, BCAS3, BCAT1, BCL10, BCL2L1, BCL3, BCL6, BCL9, BCL9L, BCOR, BDKRB1, BDNF, BEND6, BEST2, BEST3, BFSP1, BHLHE40, BICDL1, BIN3-IT1, BLCAP,
BLMH, BLOC1S3, BLZF1, BMAL1, BMERB1, BPGM, BPIFB2, BPIFB4, BRAF, BRCC3, BRD2, BRD8, BRICD5, BST2, BTBD19, BTK, BUD31, C10orf95, C11orf24, C11orf86, C11orf91, C15orf62, C19orf33, C1orf226, C1QTNF1-AS1,
C21orf58, C2CD2, C6orf15, C6orf62, C8orf48, CA2, CA4, CACNA2D3, CACUL1, CACYBP, CALHM3, CALM3, CALR, CAMKV, CAMLG, CAMTA1, CAP2, CAPN12, CAPN15, CAPN2, CARD16, CARD19, CARD6, CARD8, CARS1,
CASKIN2, CASP9, CAST, CAV1, CBX3P2, CBX5, CBX6, CC2D1B, CCDC12, CCDC159, CCDC70, CCDC88B, CCDC9, CCHCR1, CCK, CCL28, CCL3, CCL4, CCL5, CCN2, CCND1, CCNG1, CCNJL, CCNL2, CCNY,
CCR10, CCR7, CCSER2, CCT3, CD109, CD164, CD247, CD40LG, CD59, CD69, CD7, CD93, CDC14A, CDC14B, CDC45, CDCA3, CDH17, CDHR4, CDK2AP2, CDK4, CDK5, CDKN1A, CDR2, CEBPG, CELF1,
CEMIP, CENATAC, CENPA, CEP131, CEP89, CERK, CERS2, CFAP57, CGA, CGGBP1, CGN, CHAF1A, CHCHD2, CHCHD4, CHD6, CHEK2, CHI3L1, CHL1, CHODL, CHRNA9, CHST4, CHST8, CIAO2A, CIC, CIP2A,
CIRBP, CITED2, CKS1B, CLASP2, CLCA2, CLCF1, CLCN6, CLCN7, CLDN10-AS1, CLDN6, CLDN7, CLEC4M, CLIC1, CLIC3, CLOCK, CLU, CLUH, CMAS, CMBL, CMIP, CNEP1R1, CNN1, CNOT1, CNOT3, COL18A1-AS1,
COL1A2, COL5A1, COL6A1, COL6A3, COL7A1, COLEC12, COPZ1, COQ10B, COQ8A, COQ8B, CORO6, COTL1, CPA6, CPEB4, CPNE8, CRABP2, CREB3L2, CREM, CRK, CRP, CSF2, CSNK1E, CSNK2A1, CSNK2A2, CSNK2B,
CSPG4, CSRNP1, CSTA, CTNNA1, CTPS2, CTSH, CTTNBP2NL, CXCL14, CXCL8, CXCR4, CXCR5, CYMP, CYP1A2, CYP3A5, CYTIP, CYTOR, DAB2, DAGLB, DCAF11, DCAF15, DCAF7, DCLRE1B, DCN, DCSTAMP, DCUN1D4,
DDA1, DDAH1, DDI2, DDIT3, DDR1, DDX39A, DEGS1, DENND1A, DGCR8, DGKD, DGKG, DGLUCY, DHRS3, DHRS9, DIPK1B, DKK1, DLG3, DLGAP1-AS1, DMPK, DNAAF3, DNAH1, DNAJA2, DNAJB5, DNAJC30, DNAJC6,
DNASE1L1, DNASE1L3, DNM2, DOCK5, DOCK9, DOK3, DOLPP1, DOT1L, DPCD, DPYSL3, DRAP1, DRC10, DRC3, DTL, DTNA, DUS4L, DUSP1, DUSP4, DUSP5, DVL2, DYNC1I2, DYNLL2, DYNLT4, DYRK1A, E2F6,
EAF2, EBI3, ECD, ECE1, ECH1, ECPAS, EDN1, EDN2, EEF1A1, EEF1D, EEIG1, EFCAB14-AS1, EFHB, EFTUD2, EIF1AX, EIF2AK3, EIF3J, EIF3J-DT, EIF4A1, EIF4E, EIF5, ELK1, ELK3, ELK4, ELL2,
ELN, ELOA-AS1, ELOVL2, ELP4, EML2, EML4, EMP1, EMP3, ENC1, ENKUR, ENO1, ENO1-AS1, ENO4, ENPP2, ENSA, EPHB2, EPM2AIP1, EPS15, EPS8L2, EPS8L3, EPSTI1, ERBB3, ERCC1, ERCC2, ERCC4,
ERI3, ERRFI1, ESM1, ESR2, ETFB, ETFDH, ETS1, ETV4, ETV5, EVI5L, EWSR1, EXD1, EXOC4, EYA1, EZR, F2RL1, F3, FAAP24, FABP3, FADD, FADS3, FAF1, FALEC, FAM111B, FAM117A,
FAM131A, FAM131C, FAM138A, FAM138B, FAM138C, FAM138D, FAM138E, FAM138F, FAM180A, FAM225A, FAM86C2P, FAM86EP, FAM86JP, FANCF, FANK1, FAS, FASN, FBH1, FBRS, FBXO24, FBXO5, FCGR2A, FCRLB, FDFT1, FDXR,
FERMT3, FGF16, FGFBP1, FGL1, FHL2, FIBIN, FKBP1A, FLACC1, FLAD1, FLI1, FLNB, FLNC, FLOT1, FMO4, FNBP1, FOS, FOSL1, FOSL2, FOXA1, FOXA2, FOXL1, FPGS, FRMD8, FRYL, FTCD,
FTH1, FTL, FUBP3, FUNDC2, FUT3, FUT6, FXYD2, FYB1, G3BP1, GAB2, GABARAPL1, GABARAPL2, GADD45A, GADD45B, GAN, GARIN2, GASK1B, GATA4, GATAD2A, GATAD2B, GBA1, GBA1LP, GBE1, GBP4, GCNA,
GDNF, GDPD3, GET4, GFM2, GGT5, GIGYF2, GIMAP4, GINM1, GIP, GJA1, GJA4, GKN1, GLI4, GLO1, GLRX5, GNAL, GNAT2, GNAZ, GNG5, GNL1, GOLPH3L, GOLT1B, GOT1, GPAT3, GPATCH1,
GPC1, GPCPD1, GPR108, GPR132, GPR20, GPR3, GPR68, GPR87, GPX4, GRHL3, GRIN2D, GRPR, GRSF1, GSDMB, GSEC, GSG1, GSN, GSTM4, GSTP1, GTF2F2, GTF2H4, GTF2IP1, GTF2IP4, GTF2IRD1, GUCA1B,
H2AC11, H2AC12, H2AC15, H2AC25, H2AC7, H2AJ, H2AZ2, H2BC11, H2BC12, H2BC15, H2BC26, H2BC7, H3-3B, H3C4, H3C8, HAMP, HBP1, HCFC1R1, HCLS1, HDAC3, HDGFL2, HECTD2, HECTD2-AS1, HECW2, HELZ,
HEPH, HEXA, HEXA-AS1, HEXB, HGS, HIC1, HIP1R, HIVEP3, HK2, HLA-DPA1, HLA-DRA, HLF, HLTF, HM13-AS1, HMGA1, HMGCS1, HNF1A, HNF4A, HNRNPA0, HNRNPA1, HNRNPA1P10, HNRNPC, HNRNPL, HNRNPUL1, HOMEZ,
HOOK2, HOXD10, HPCA, HPCAL4, HPDL, HPS5, HRAS, HRH1, HS3ST2, HS3ST3B1, HSD17B2, HSD52, HSF5, HSP90AB1, HSP90B1, HSPA12A, HSPA1A, HSPA5, HSPB1, HSPB6, HSPBAP1, HSPH1, HTATIP2, HTR3A, HYCC1,
IARS1, ICA1, ICOSLG, IER3, IFI16, IFNLR1, IFRD1, IFT27, IGFBP3, IGFBP5, IKBKG, IKZF3, IL11, IL12A, IL12B, IL1A, IL1B, IL1RN, IL2, IL23R, IL3, IL33R, IL6, IL6ST, ILF2,
ILRUN, IMMP1L, INA, INCENP, INF2, ING1, INPP5A, INSIG2, INSYN2B, IQANK1, IQCN, IQUB, IRF2, IRF2BP2, IRF4, IRF6, ISCA2, ISG20, ISM2, ISOC2, ITGA2, ITGA3, ITGA5, ITGA7, ITGB5,
ITGBL1, ITIH2, ITPKA, ITPR1, ITPRID2, ITPRIP, JAK2, JRK, JUN, JUNB, JUND, JUP, KAT5, KAT6B, KAT7, KATNB1, KAZN, KCNAB2, KCNH3, KCNH4, KCNJ18, KCNK10, KCNK9, KCNMB2, KCNN2,
KCNN3, KCNN4, KCTD20, KCTD9, KDM2A, KDM3A, KDM3B, KDM4B, KDM4C, KDM5B, KDM6A, KGD4, KHDC1L, KHSRP, KIAA0319L, KIF14, KIF1B, KIF20A, KIF20B, KIF5A, KIFC3, KLC1, KLF1, KLF10, KLF12,
KLF15, KLF4, KLF5, KLHDC10, KLHL21, KLHL40, KLK8, KLK9, KLKP1, KMT2A, KMT2B, KMT5C, KPNA7, KRAS, KRT16, KRT3, KRT4, KRT5, KRT6A, KRT7, KRT72, KRT8, KRTAP15-1, KRTAP2-4, KRTAP4-1,
KY, KYAT3, LAMA3, LAMB1, LAMB3, LAMC1, LAMP1, LAMTOR4, LAPTM5, LBX2, LBX2-AS1, LCE3A, LCNL1, LDB3, LDLR, LDLRAP1, LEKR1, LENG1, LEPR, LGALS3, LGALSL, LGR5, LGR6, LHX2, LHX6,
LIFR, LIMA1, LIMK1, LIMS1, LIN37, LINC00111, LINC00114, LINC00239, LINC00467, LINC00499, LINC00578, LINC00589, LINC00592, LINC00641, LINC00837, LINC00880, LINC00885, LINC00941, LINC00944, LINC00963, LINC01010, LINC01011, LINC01013, LINC01216, LINC01270,
LINC01366, LINC02900, LINC02902, LINC02908, LINC03042, LMNA, LMNTD2, LMO1, LMO7, LOC100128288, LOC100131257, LOC100131496, LOC100132078, LOC148696, LOC284950, LOC285762, LOC286238, LOC392364, LOC399715, LOC440028, LOC646999, LONRF1, LORICRIN, LOX, LOXL2,
LPAR1, LPAR5, LPIN1, LPIN2, LPXN, LRCH4, LRFN1, LRG1, LRIG2, LRRC27, LRRC74B, LRRC74BNL, LRRC8C-DT, LRRN4CL, LSP1, LTBP2, LY6K, LY9, LYPD1, LYPLA2, MAB21L3, MACC1, MACO1, MAD2L1BP, MADD,
MAF, MAF1, MAFG, MAFK, MAGEC2, MAGEF1, MALAT1, MALT1, MAN1B1, MAP1LC3B, MAP2, MAP2K3, MAP3K14, MAP3K7, MAP4K3, MAP4K5, MAP7D1, MAPK1, MAPK10, MAPK11, MAPK12, MAPK13, MAPK14, MAPK3, MAPK8,
MAPK9, MAPRE2, MARCHF4, MARK1, MAST2, MATN1, MBD6, MBLAC1, MBNL1, MCFD2, MDC1, ME1, ME3, MEF2D, MEIOSIN, MELTF, METRN, MFN2, MFSD11, MFSD12, MFSD6, MGC12916, MICAL2, MICALL2, MID1,
MIDEAS, MILIP, MIOS, MIR1207, MIR1208, MIR124-2HG, MIR1247, MIR1253, MIR125B2, MIR1266, MIR130B, MIR132, MIR139, MIR141, MIR153-2, MIR155, MIR200C, MIR203A, MIR203B, MIR212, MIR22, MIR22HG, MIR29B2, MIR29C, MIR301B,
MIR30A, MIR3117, MIR3148, MIR3165, MIR330, MIR3614, MIR3654, MIR3661, MIR3675, MIR3926-1, MIR3973, MIR4258, MIR4260, MIR4263, MIR4276, MIR4281, MIR4289, MIR4322, MIR4435-1, MIR4435-2, MIR4435-2HG, MIR4479, MIR4505, MIR4645, MIR4648,
MIR4653, MIR4659B, MIR4665, MIR4669, MIR4743, MIR5008, MIR5188, MIR548G, MIR548O2, MIR548Z, MIR5702, MIR578, MIR592, MIR632, MIR661, MIR711, MIR802, MIR9-3, MIR942, MITF, MKLN1, MKS1, MLH1, MLLT11, MMP1,
MMP13, MMP2, MMP3, MMP7, MMP9, MOGAT2, MPG, MPND, MPP4, MPV17L2, MPZL1, MRGPRF, MRPL20-AS1, MRPS16, MRPS24, MRTFA, MSANTD3, MSANTD4, MSC-AS1, MSH5, MSMO1, MSR1, MT1A, MT2A, MTCH2,
MTFP1, MTFR2, MTMR11, MTMR12, MTMR2, MTMR4, MTMR9LP, MTOR, MTR, MTRFR, MTRNR2L4, MTTP, MTUS1, MUC17, MUC20, MVD, MYC, MYCBP2, MYEOV, MYG1, MYH9, MYO16, MYO1E, N4BP2, NAA25,
NAGPA-AS1, NAIF1, NAP1L2, NAV2-AS5, NAXE, NBL1, NCDN, NCOA1, NCOR2, NDFIP2-AS1, NDRG1, NDRG4, NDUFAF8, NDUFS8, NECAB3, NECAP1, NEDD4, NEDD4L, NEFL, NEK2, NEK3, NELFB, NEMP1, NEU1, NEURL1,
NFATC2, NFATC2IP, NFATC3, NFKB1, NFX1, NGDN, NGF, NHERF2, NIBAN2, NINJ2, NIPAL3, NISCH, NKX2-8, NLE1, NLK, NME1, NME1-NME2, NMT1, NOL4L, NOP53, NOS1, NOS2, NOS3, NOTCH3, NOTUM,
NPAS4, NPB, NPHP4, NPPA, NPR2, NPTN, NPTX2, NPTXR, NPY, NQO1, NR0B1, NR0B2, NR2F6, NR4A3, NRAP, NRAS, NT5C2, NTF3, NTS, NUAK1, NUBP1, NUBP2, NUCB2, NUMB, NUP98,
OCIAD2, OLR1, OPA1, OPTN, OR13J1, OR1E1, OR1E2, OR1Q1, OR4C45, OR52B2, OR6B3, OR8B3, OR8G1, ORMDL2, OSBP, OSBPL10, OSGEP, OVOL1, OXT, OXTR, P2RY6, P2RY8, P4HB, PABIR3, PAIP2B,
PAK6, PALS1, PALS2, PAPSS2, PARP15, PARP4, PATJ, PAWR, PAXX, PCDH10, PCDH17, PCDHGA4, PCDHGB1, PCGF5, PCK2, PCLAF, PCNT, PCSK6, PCYT2, PDCD1LG2, PDE4A, PDE4DIP, PDE6D, PDE8A, PDGFRB,
PDHA1, PDIA3, PDK1, PDXP, PEG10, PENK, PEX11A, PFKFB2, PFN1, PGD, PGF, PGM5, PGP, PGR, PGS1, PHF10, PHF20L1, PHKA1, PHLDA2, PHTF2, PIANP, PICART1, PICK1, PIGZ, PIK3R5,
PIM2, PIP4P1, PITPNM2-AS1, PIWIL4, PKIA, PKM, PLA2G2E, PLAA, PLAAT2, PLAU, PLAUR, PLCD1, PLCL2, PLEC, PLEK2, PLEKHA2, PLEKHA4, PLEKHG4, PLEKHG6, PLEKHH3, PLEKHM2, PLIN3, PLP2, PLPBP, PLPPR4,
PLXDC1, PLXNA1, PMF1, PNKD, PNPLA3, PNPLA8, PNPO, POGLUT3, POLD4, POLL, POLR2H, POLR2J3, PORCN, POU4F3, PPDPFL, PPIA, PPP1R13L, PPP1R15A, PPP1R1C, PPP1R9A, PPP2R1B, PPP2R5A, PRADC1, PRAF2, PRDM10-DT,
PRDX6, PRECSIT, PRELID3A, PRG4, PRKACA, PRKAR2A, PRKG1-AS1, PRKRIP1, PRMT1, PROCR, PROK2, PROSER3, PRPF40A, PRPF8, PRPS1, PRR11, PRR15L, PRR21, PRSS36, PRSS41, PRSS53, PRSS54, PRX, PSAP, PSCA,
PSMA3-AS1, PSMA5, PSMC1, PSMC2, PSMC5, PSMC6, PSMD9, PSME4, PSMG3, PSORS1C1, PTBP1, PTGDS, PTGER4, PTGR1, PTGS2, PTH1R, PTN, PTPN1, PTPN3, PTPN4, PTPN7, PTPRB, PTPRR, PTTG1IP, PUSL1,
PWWP2A, PXMP4, PXT1, QKI, QSER1, RAB11B, RAB11FIP1, RAB13, RAB26, RAB27B, RAB30, RAB30-DT, RAB34, RAB37, RAB3A, RAB3D, RAB3IL1, RAB40C, RAB4B, RAB5B, RAB9A, RABGAP1, RABGAP1L, RABL2A, RABL2B,
RAD23B, RAD9A, RAET1E-AS1, RAET1L, RAI14, RALGDS, RALGPS1, RANGAP1, RAPGEF2, RARA, RARG, RASA2, RASGRP1, RASSF1, RASSF3, RASSF5, RASSF7, RB1, RB1CC1, RBBP7, RBM15, RBM25, RBM27, RBM4, RBMXL1,
RBP4, RBPJ, RBPJL, RBPMS-AS1, RCC1, RECQL, REEP3, RELA, RELT, REPIN1, REXO2, RFFL, RFWD3, RFX1, RHBG, RHOBTB2, RHOV, RHPN1, RHPN1-AS1, RHPN2, RILP, RIMBP3C, RIMS3, RIN1, RIPOR1,
RIPOR3, RIT1, RNASE1, RNASE4, RNASEK, RND1, RNF10, RNF115, RNF183, RNF208, RNF217, RNF224, RNF34, RNF5, RNF5P1, RO60, ROBO4, ROCK1P1, ROCK2, ROM1, RP1L1, RPAP1, RPAP3, RPL12, RPL13AP20,
RPL26L1, RPL32, RPL36A, RPL36A-HNRNPH2, RPN2, RPP21, RPP40, RPS6KA1, RPS6KA4, RPS6KA6, RSKR, RTN4, RTN4RL1, RTN4RL2, RUNX1, RUNX2, RUVBL1, RXRB, S100A10, S100A2, S100A3, S100A4, S100A6, S100A8, S100P,
SAAL1, SACK1D, SACK1H, SALL1, SAMD3, SAMD4A, SAMSN1, SARNP, SASH1, SBK3, SCARF1, SCHIP1, SCLY, SCN8A, SCYL3, SDCBP2, SDF2L1, SDSL, SEC22B, SELENOI, SELL, SEMA3A, SEMA3F, SEMA5A, SEPTIN4,
SEPTIN9, SERBP1, SERINC5, SERPINB1, SERPIND1, SERPINE1, SERTAD1, SFN, SFPQ, SFRP1, SFRP4, SFT2D3, SFTPC, SGK1, SGK2, SGSM2, SH2B3, SH2D5, SH3BP5L, SH3KBP1, SH3TC2, SHARPIN, SHC1, SHC3, SHC4,
SHISA5, SHKBP1, SHOC2, SHTN1, SIN3A, SIRT7, SIT1, SIX4, SKA2, SLAMF9, SLC10A2, SLC13A3, SLC1A5, SLC22A2, SLC24A2, SLC25A12, SLC25A19, SLC25A21, SLC25A25, SLC25A42, SLC25A44, SLC25A45, SLC26A1, SLC26A2, SLC34A2,
SLC34A3, SLC35E4, SLC35H1, SLC38A3, SLC39A5, SLC3A2, SLC40A1, SLC41A2, SLC41A3, SLC46A3, SLC47A1, SLC49A4, SLC4A1, SLC4A4, SLC4A8, SLC50A1, SLC5A11, SLC67A1, SLC6A8, SLC9A5, SLC9A8, SLEAR, SLF1, SLF2, SLFN12,
SMAD3, SMAD4, SMAD7, SMARCA2, SMARCA5, SMARCB1, SMARCD1, SMCR5, SMG6, SMIM2-IT1, SMIM29, SMO, SNAI3-AS1, SNAR-F, SNCAIP-AS3, SNCG, SNHG10, SNHG3, SNORA70E, SNORA74B, SNORD114-21, SNORD114-22, SNORD114-23, SNORD114-24, SNORD114-25,
SNORD114-26, SNORD114-27, SNORD114-28, SNORD62A, SNORD62B, SNPH, SNX12, SNX27, SNX29, SNX32, SOAT2, SOCS6, SOD3, SORBS2, SOS2, SOX7, SOX9, SP1, SP2, SP7, SPAAR, SPATA12, SPATC1, SPATC1L, SPC25,
SPI1, SPINK13, SPINK5, SPMIP3, SPMIP5, SPMIP8, SPRED1, SPRED2, SPRED3, SPRR1A, SPRR2A, SPRR3, SPRY3, SPRYD3, SPSB3, SPTBN4, SPTBN5, SPTLC2, SREBF1, SRI, SRPK2, SRR, SRRM2-AS1, SRXN1, SSBP3,
SSH2, ST7, ST7-OT4, ST7L, ST8SIA6, STAR, STARD13, STAT1, STAT5B, STAU2-AS1, STBD1, STIP1, STK3, STK40, STMP1, STOML2, STT3A, STX16, STX16-NPEPL1, STX17, STX3, SUB1, SULT1A1, SULT1A3, SULT1A4,
SULT2A1, SUMF2, SUMO1, SUMO2, SUMO3, SUMO4, SUN1, SVEP1, SYNGAP1, SYNPO, SYTL2, TAF1, TAF10, TAF15, TAF4, TAFAZZIN, TAGLN2, TANGO2, TARS2, TBC1D15, TBC1D17, TBC1D8, TBL1XR1, TBP, TCEA2,
TCEANC, TCERG1, TCF19, TCF3, TCIRG1, TCOF1, TDRD3, TDRKH, TEF, TENT5A, TENT5B, TEPSIN, TES, TEX15, TEX19, TFPI, TFPI2, TGFB1, TGFBR2, TGIF1, THAP10, THAP9, THBS1, THOC6, TICRR,
TIMP1, TINAGL1, TJP2, TKFC, TLL1, TM2D2, TM4SF1, TM4SF18, TM4SF19, TM4SF19-DYNLT2B, TMCC1-DT, TMEM100, TMEM131L, TMEM144, TMEM156, TMEM160, TMEM161A, TMEM170B, TMEM200A, TMEM212, TMEM221, TMEM255B, TMEM265, TMEM37, TMEM40,
TMEM45A, TMEM53, TMEM60, TMEM94, TMPRSS13, TNF, TNFAIP3, TNFAIP6, TNFRSF10B, TNFRSF12A, TNFRSF13B, TNFRSF19, TNFRSF1A, TNFRSF1B, TNNI3, TNPO1, TNRC6B, TNXA, TNXB, TOB1, TOB2P1, TOM1L2, TOMM40, TOP2A, TOPORS,
TOX4, TP53, TP53INP2, TP53TG5, TP63, TP73, TPCN1, TPD52L2, TPM1, TPP1, TPPP2, TPRG1, TRAF1, TRAF2, TRAF3, TRAFD1, TRAPPC3, TRIB1, TRIM33, TRIM63, TRIM65, TRIM73, TRO, TRPC5, TRPV1,
TRPV3, TSC22D3, TSGA10IP, TSHB, TSPAN1, TSPAN18, TSPOAP1-AS1, TTBK2, TTC1, TTC22, TTC31, TTLL2, TTR, TUBA1C, TUBA4A, TUBB2A, TUBB3, TUBB4B, TUBB6, TXNDC5, TXNRD1, TYK2, TYSND1, UBA3, UBALD1,
UBALD2, UBC, UBE2C, UBE2L3, UBP1, UBQLNL, UBXN10, UBXN4, UBXN6, UCN2, UGP2, ULBP3, UNC45B, UNG, UNK, UNKL, UPP1, UPRT, USF2, USO1, USP20, USP3, USP33, USP53, UTS2,
UVRAG, UXT, VAPA, VASP, VAT1, VAV3, VDR, VEGFA, VEGFB, VEGFC, VEGFD, VGF, VGLL3, VGLL4, VIM, VIP, VIT, VMA22, VPS13D, VWA5A, WASF2, WASHC2A, WBP1, WDCP, WDR13,
WDR45, WDR59, WDR81, WEE1, WFDC1, WFIKKN1, WNT1, WNT10B, WNT11, WNT2B, WRAP53, WWC2, XAB2, XBP1, XG, XIRP1, XRCC3, XYLT1, YBX1, YIF1A, YJU2, YOD1, YPEL1, YWHAG, ZBED5-AS1,
ZBTB20, ZBTB21, ZBTB3, ZBTB32, ZBTB43, ZC3H12A, ZCWPW1, ZDHHC2, ZFAND6, ZFP36, ZFP91, ZFP91-CNTF, ZFYVE21, ZFYVE26, ZFYVE9, ZG16, ZKSCAN1, ZKSCAN2, ZMYM2, ZMYM5, ZNF138, ZNF143, ZNF207, ZNF219, ZNF233,
ZNF280A, ZNF280D, ZNF335, ZNF436, ZNF438, ZNF512, ZNF532, ZNF555, ZNF564, ZNF574, ZNF595, ZNF687, ZNF689, ZNF691, ZNF703, ZNF710, ZNF718, ZNF76, ZNF77, ZNF771, ZNF774, ZNF775, ZNF8, ZNRF3-AS1, ZSWIM1,
ZSWIM3, ZSWIM4, ZSWIM6, ZSWIM7, ZXDA, ZXDB, ZYX
